# dorsal ectoderm

Organism: Drosophila melanogaster
Source: Alliance of Genome Resources curated wild-type expression

Dorsal region of the ectoderm. It forms parts of the larval epidermis and the tracheal system, with other parts of these contributed to by the lateral ectoderm (Stathopoulos and Newcomb, 2020).

Genes expressed here (333):
- 14-3-3epsilon: (embryonic stage 8, immunohistochemistry) PMID:10330502; (embryonic stage 7, immunohistochemistry) PMID:10330502
- 18w: (embryonic stage 10, RNA in situ); (embryonic stage 9, RNA in situ)
- 5-HT2A (5-hydroxytryptamine (serotonin) receptor 2A): (embryonic stage 8, RNA in situ); (embryonic stage 7, RNA in situ); 2 more
- aay: (embryonic stage 8, RNA in situ); (embryonic stage 7, RNA in situ)
- abd-A: (embryonic stage 7, RNA in situ); (embryonic stage 9, RNA in situ); 2 more
- Abd-B: (embryonic stage 7, RNA in situ); (embryonic stage 8, RNA in situ); 2 more
- Ac78C: (embryonic stage 7, RNA in situ); (embryonic stage 8, RNA in situ)
- al: (embryonic stage 9, RNA in situ); (embryonic stage 10, RNA in situ)
- Alh: (embryonic stage 8, RNA in situ); (embryonic stage 10, RNA in situ); 2 more
- Ama: (embryonic stage 8, RNA in situ); (embryonic stage 9, RNA in situ); 2 more
- amos: (embryonic stage 8, RNA in situ); (embryonic stage 9, RNA in situ); 2 more
- Ance: (embryonic stage 7, RNA in situ); (embryonic stage 8, RNA in situ)
- aos: (embryonic stage 9, RNA in situ); (embryonic stage 10, RNA in situ)
- ap: (embryonic stage 9, RNA in situ); (embryonic stage 10, RNA in situ)
- apt: (embryonic stage 9, RNA in situ); (embryonic stage 10, RNA in situ)
- ara: (embryonic stage 10, RNA in situ); (embryonic stage 7, RNA in situ); 2 more
- ASPP: (embryonic stage 9, RNA in situ); (embryonic stage 10, RNA in situ); 2 more
- Atet: (embryonic stage 10, RNA in situ); (embryonic stage 9, RNA in situ)
- Atg18a: (embryonic stage 7, RNA in situ); (embryonic stage 8, RNA in situ)
- ato: (embryonic stage 7, RNA in situ); (embryonic stage 10, RNA in situ); 2 more
- Awh (Arrowhead): (embryonic stage 9, RNA in situ); (embryonic stage 10, RNA in situ)
- bbg: (embryonic stage 6, immunohistochemistry) PMID:16423565; (embryonic stage 8, RNA in situ); 12 more
- beat-IIIc: (embryonic stage 10, RNA in situ); (embryonic stage 9, RNA in situ)
- betaCOP: (embryonic stage 10, RNA in situ); (embryonic stage 9, RNA in situ)
- bmm: (embryonic stage 7, RNA in situ); (embryonic stage 8, RNA in situ); 2 more
- bnl: (embryonic stage 9, RNA in situ); (embryonic stage 7, RNA in situ); 2 more
- boi: (embryonic stage 8, RNA in situ); (embryonic stage 7, RNA in situ)
- bond: (embryonic stage 9, RNA in situ); (embryonic stage 10, RNA in situ)
- bora: (embryonic stage 9, RNA in situ); (embryonic stage 10, RNA in situ)
- bou: (embryonic stage 8, RNA in situ); (embryonic stage 9, RNA in situ); 2 more
- bowl: (embryonic stage 10, RNA in situ); (embryonic stage 9, RNA in situ)
- bsk: (embryonic stage 9, RNA in situ); (embryonic stage 10, RNA in situ)
- btd: (embryonic stage 9, RNA in situ); (embryonic stage 10, RNA in situ)
- Btk: (embryonic stage 8, RNA in situ); (embryonic stage 9, RNA in situ); 2 more
- btsz: (embryonic stage 9, RNA in situ); (embryonic stage 8, RNA in situ); 2 more
- bun: (embryonic stage 8, RNA in situ); (embryonic stage 7, RNA in situ)
- C15 (C15): (embryonic stage 7, RNA in situ); (embryonic stage 8, RNA in situ)
- CalpA: (embryonic stage 8, RNA in situ); (embryonic stage 9, RNA in situ); 2 more
- Calr: (embryonic stage 8, RNA in situ); (embryonic stage 7, RNA in situ)
- Calx: (embryonic stage 7, RNA in situ); (embryonic stage 8, RNA in situ)
- capu: (embryonic stage 9, RNA in situ); (embryonic stage 10, RNA in situ)
- Ccdc85: (embryonic stage 8, RNA in situ); (embryonic stage 9, RNA in situ); 2 more
- Cdk7 (Cyclin-dependent kinase 7): (embryonic stage 7, RNA in situ); (embryonic stage 8, RNA in situ)
- CG10479: (embryonic stage 8, RNA in situ); (embryonic stage 10, RNA in situ); 5 more
- CG10979: (embryonic stage 8, RNA in situ); (embryonic stage 7, RNA in situ)
- CG11069: (embryonic stage 9, RNA in situ); (embryonic stage 10, RNA in situ)
- CG11409: (embryonic stage 7, RNA in situ); (embryonic stage 8, RNA in situ)
- CG11696: (embryonic stage 8, RNA in situ); (embryonic stage 10, RNA in situ); 2 more
- CG12420: (embryonic stage 5, RNA in situ) PMID:27397649; (embryonic stage 7, RNA in situ) PMID:27397649; 5 more
- CG12581: (embryonic stage 10, RNA in situ); (embryonic stage 9, RNA in situ)
- CG12592: (embryonic stage 9, RNA in situ); (embryonic stage 10, RNA in situ)
- CG1273: (embryonic stage 9, RNA in situ); (embryonic stage 10, RNA in situ)
- CG13653: (embryonic stage 6, RNA in situ) PMID:27397649; (embryonic stage 7, RNA in situ) PMID:27397649; 4 more
- CG13868: (embryonic stage 10, RNA in situ); (embryonic stage 9, RNA in situ)
- CG13894 (uncharacterized protein): (embryonic stage 9, RNA in situ); (embryonic stage 10, RNA in situ)
- CG1440 (uncharacterized protein): (embryonic stage 10, RNA in situ); (embryonic stage 9, RNA in situ)
- CG14937: (embryonic stage 8, RNA in situ); (embryonic stage 7, RNA in situ)
- CG15480: (embryonic stage 10, RNA in situ); (embryonic stage 9, RNA in situ)
- CG1598: (embryonic stage 7, RNA in situ); (embryonic stage 10, RNA in situ); 2 more
- CG17271: (embryonic stage 10, RNA in situ); (embryonic stage 9, RNA in situ)
- CG2162 (uncharacterized protein): (embryonic stage 8, RNA in situ); (embryonic stage 7, RNA in situ)
- CG2310: (embryonic stage 9, RNA in situ); (embryonic stage 10, RNA in situ)
- CG2818: (embryonic stage 7, RNA in situ); (embryonic stage 8, RNA in situ)
- CG31121: (embryonic stage 9, RNA in situ); (embryonic stage 10, RNA in situ)
- CG32026: (embryonic stage 8, RNA in situ); (embryonic stage 7, RNA in situ); 2 more
- CG33298 (uncharacterized protein): (embryonic stage 8, RNA in situ); (embryonic stage 7, RNA in situ)
- CG4194: (embryonic stage 9, RNA in situ); (embryonic stage 10, RNA in situ)
- CG42342: (embryonic stage 10, RNA in situ); (embryonic stage 9, RNA in situ)
- CG42507: (embryonic stage 10, RNA in situ); (embryonic stage 9, RNA in situ)
- CG42724: (embryonic stage 9, RNA in situ); (embryonic stage 10, RNA in situ)
- CG43980: (embryonic stage 10, RNA in situ); (embryonic stage 9, RNA in situ)
- CG4440: (embryonic stage 9, RNA in situ); (embryonic stage 10, RNA in situ)
- CG45075: (embryonic stage 9, RNA in situ); (embryonic stage 10, RNA in situ)
- CG45263: (embryonic stage 5, RNA in situ) PMID:27397649; (embryonic stage 9, RNA in situ); 5 more
- CG4702: (embryonic stage 7, RNA in situ); (embryonic stage 8, RNA in situ)
- CG5532: (embryonic stage 7, RNA in situ); (embryonic stage 8, RNA in situ)
- CG6178: (embryonic stage 9, RNA in situ); (embryonic stage 10, RNA in situ)
- CG6398: (embryonic stage 8, RNA in situ); (embryonic stage 10, RNA in situ); 2 more
- CG7800: (embryonic stage 8, RNA in situ); (embryonic stage 7, RNA in situ)
- CG8001: (embryonic stage 9, RNA in situ); (embryonic stage 8, RNA in situ); 2 more
- CG8312: (embryonic stage 9, RNA in situ); (embryonic stage 10, RNA in situ); 2 more
- CG8668: (embryonic stage 8, RNA in situ); (embryonic stage 7, RNA in situ)
- CG9184 (uncharacterized protein): (embryonic stage 10, RNA in situ); (embryonic stage 9, RNA in situ)
- chn: (embryonic stage 7, RNA in situ); (embryonic stage 8, RNA in situ); 2 more
- Chrac-14: (embryonic stage 7, RNA in situ); (embryonic stage 8, RNA in situ)
- chrb: (embryonic stage 8, RNA in situ); (embryonic stage 7, RNA in situ)
- ci: (embryonic stage 10, RNA in situ); (embryonic stage 8, RNA in situ); 2 more
- cold: (embryonic stage 10, RNA in situ); (embryonic stage 9, RNA in situ)
- comm: (embryonic stage 8, RNA in situ); (embryonic stage 9, RNA in situ); 2 more
- comm2: (embryonic stage 7, RNA in situ); (embryonic stage 8, RNA in situ)
- Coop: (embryonic stage 9, RNA in situ); (embryonic stage 7, RNA in situ); 2 more
- cora: (embryonic stage 9, RNA in situ); (embryonic stage 10, RNA in situ)
- corto: (embryonic stage 8, RNA in situ); (embryonic stage 9, RNA in situ); 2 more
- CrebA: (embryonic stage 9, RNA in situ); (embryonic stage 10, RNA in situ)
- Cul3: (embryonic stage 10, RNA in situ); (embryonic stage 9, RNA in situ)
- CycA: (embryonic stage 8, RNA in situ); (embryonic stage 7, RNA in situ)
- CycB: (embryonic stage 9, RNA in situ); (embryonic stage 10, RNA in situ)
- CycE: (embryonic stage 9, RNA in situ); (embryonic stage 10, RNA in situ)
- Cys: (embryonic stage 8, RNA in situ); (embryonic stage 9, RNA in situ); 2 more
- Cyt-b5 (Cytochrome b5): (embryonic stage 8, RNA in situ); (embryonic stage 7, RNA in situ); 2 more
- D: (embryonic stage 7, RNA in situ); (embryonic stage 8, RNA in situ)
- D2hgdh: (embryonic stage 8, RNA in situ); (embryonic stage 7, RNA in situ)
- Dad: (embryonic stage 11, RNA in situ) PMID:11025666
- dan: (embryonic stage 7, RNA in situ); (embryonic stage 8, RNA in situ)
- danr: (embryonic stage 7, RNA in situ); (embryonic stage 8, RNA in situ)
- Dcp-1: (embryonic stage 9, RNA in situ); (embryonic stage 8, RNA in situ); 2 more
- Delta: (embryonic stage 9, RNA in situ); (embryonic stage 10, RNA in situ)
- Dfd: (embryonic stage 8, RNA in situ); (embryonic stage 9, RNA in situ); 2 more
- Dg: (embryonic stage 10, RNA in situ); (embryonic stage 9, RNA in situ)
- disco: (embryonic stage 6, RNA in situ) PMID:1901263; (embryonic stage 8, RNA in situ); 3 more
- DnaJ-1 (DnaJ-like-1): (embryonic stage 8, RNA in situ); (embryonic stage 10, RNA in situ); 2 more
- Doc1: (embryonic stage 8, RNA in situ); (embryonic stage 10, RNA in situ); 2 more
- Doc2: (embryonic stage 7, RNA in situ); (embryonic stage 8, RNA in situ); 2 more
- Doc3: (embryonic stage 8, RNA in situ); (embryonic stage 7, RNA in situ); 2 more
- dpn: (embryonic stage 8, RNA in situ); (embryonic stage 7, RNA in situ); 2 more
- dpp: (embryonic stage 17, in situ reporter); (dorsal closure stage, in situ reporter); 14 more
- Dr: (embryonic stage 5, northern) PMID:7556942; (embryonic stage 8, northern) PMID:7556942; 2 more
- drm: (embryonic stage 10, RNA in situ); (embryonic stage 8, RNA in situ); 2 more
- Dtg: (embryonic stage 6, RNA in situ) PMID:27397649; (embryonic stage 7, RNA in situ) PMID:27397649; 1 more
- E(spl)m7-HLH: (embryonic stage 9, RNA in situ); (embryonic stage 10, RNA in situ)
- E2f1: (embryonic stage 8, RNA in situ); (embryonic stage 7, RNA in situ)
- eca: (embryonic stage 10, RNA in situ); (embryonic stage 9, RNA in situ)
- Ect3: (embryonic stage 8, RNA in situ); (embryonic stage 7, RNA in situ)
- egg: (embryonic stage 8, RNA in situ); (embryonic stage 7, RNA in situ)
- egr: (embryonic stage 7, RNA in situ); (embryonic stage 8, RNA in situ)
- elav: (embryonic stage 14, RNA in situ) PMID:3127258; (embryonic stage 13, RNA in situ) PMID:3127258
- Elba2: (embryonic stage 8, RNA in situ); (embryonic stage 7, RNA in situ)
- EloA: (embryonic stage 8, RNA in situ); (embryonic stage 7, RNA in situ)
- emc: (embryonic stage 8, RNA in situ); (embryonic stage 10, RNA in situ); 2 more
- ems: (embryonic stage 7, RNA in situ); (embryonic stage 9, RNA in situ); 2 more
- en: (embryonic stage 8, RNA in situ); (embryonic stage 7, RNA in situ)
- esg: (embryonic stage 10, RNA in situ); (embryonic stage 9, RNA in situ); 2 more
- Esp: (embryonic stage 7, RNA in situ); (embryonic stage 9, RNA in situ); 2 more
- eve: (embryonic stage 8, RNA in situ); (embryonic stage 7, RNA in situ)
- exd: (embryonic stage 8, RNA in situ); (embryonic stage 10, RNA in situ); 2 more
- exex: (embryonic stage 7, RNA in situ); (embryonic stage 8, RNA in situ)
- eyg: (embryonic stage 10, RNA in situ); (embryonic stage 9, RNA in situ)
- Fas3: (embryonic stage 9, RNA in situ); (embryonic stage 10, RNA in situ)
- fj: (embryonic stage 9, RNA in situ); (embryonic stage 10, RNA in situ); 2 more
- for: (embryonic stage 7, RNA in situ); (embryonic stage 8, RNA in situ)
- fra: (embryonic stage 10, RNA in situ); (embryonic stage 7, RNA in situ); 2 more
- ft: (embryonic stage 9, RNA in situ); (embryonic stage 10, RNA in situ)
- ftz: (embryonic stage 8, RNA in situ); (embryonic stage 7, RNA in situ)
- fus: (embryonic stage 9, RNA in situ); (embryonic stage 10, RNA in situ)
- fz2: (embryonic stage 9, RNA in situ); (embryonic stage 10, RNA in situ); 2 more
- Gbs-70E: (embryonic stage 7, RNA in situ); (embryonic stage 9, RNA in situ); 2 more
- gce: (embryonic stage 10, RNA in situ); (embryonic stage 9, RNA in situ)
- gcm (glial cells missing): (embryonic stage 9, RNA in situ); (embryonic stage 10, RNA in situ)
- Gli (Gliotactin): (embryonic stage 9, RNA in situ); (embryonic stage 10, RNA in situ)
- Gpo1: (embryonic stage 10, RNA in situ); (embryonic stage 7, RNA in situ); 2 more
- grh: (embryonic stage 7, RNA in situ); (embryonic stage 8, RNA in situ)
- grn: (embryonic stage 7, RNA in situ); (embryonic stage 8, RNA in situ)
- grnd: (embryonic stage 8, RNA in situ); (embryonic stage 10, RNA in situ); 2 more
- Grp170: (embryonic stage 9, RNA in situ); (embryonic stage 8, RNA in situ); 2 more
- gsb: (embryonic stage 8, RNA in situ); (embryonic stage 7, RNA in situ); 2 more
- gukh: (embryonic stage 8, RNA in situ); (embryonic stage 7, RNA in situ)
- halo: (embryonic stage 10, RNA in situ); (embryonic stage 7, RNA in situ); 2 more
- Hayan: (embryonic stage 9, RNA in situ); (embryonic stage 10, RNA in situ)
- hbn: (embryonic stage 8, RNA in situ); (embryonic stage 7, RNA in situ)
- Hex-A: (embryonic stage 10, RNA in situ); (embryonic stage 9, RNA in situ)
- Him: (embryonic stage 10, RNA in situ); (embryonic stage 9, RNA in situ)
- Hmu (Hemomucin): (embryonic stage 10, RNA in situ); (embryonic stage 9, RNA in situ)
- hry: (embryonic stage 8, RNA in situ); (embryonic stage 9, RNA in situ); 2 more
- Hs6st: (embryonic stage 9, RNA in situ); (embryonic stage 10, RNA in situ)
- ich: (embryonic stage 8, RNA in situ); (embryonic stage 7, RNA in situ)
- ImpL2: (embryonic stage 10, RNA in situ); (embryonic stage 9, RNA in situ); 2 more
- in: (embryonic stage 9, RNA in situ); (embryonic stage 10, RNA in situ)
- insv: (embryonic stage 9, RNA in situ); (embryonic stage 10, RNA in situ)
- inv: (embryonic stage 8, RNA in situ); (embryonic stage 7, RNA in situ)
- Invadolysin: (embryonic stage 7, RNA in situ); (embryonic stage 8, RNA in situ)
- Inx2 (Innexin 2): (embryonic stage 10, RNA in situ); (embryonic stage 9, RNA in situ)
- Ip6k: (embryonic stage 7, RNA in situ); (embryonic stage 9, RNA in situ); 2 more
- janA: (embryonic stage 7, RNA in situ); (embryonic stage 9, RNA in situ); 2 more
- jbug: (embryonic stage 8, RNA in situ); (embryonic stage 10, RNA in situ); 2 more
- Jra (Jun-related antigen): (embryonic stage 13, immunohistochemistry) PMID:9224723; (embryonic stage 16, immunohistochemistry) PMID:9224723; 5 more
- kay: (embryonic stage, northern) PMID:2116361; (embryonic stage 7, RNA in situ); 1 more
- ken: (embryonic stage 8, RNA in situ); (embryonic stage 7, RNA in situ)
- kmr: (embryonic stage 9, RNA in situ); (embryonic stage 10, RNA in situ)
- kn: (embryonic stage 10, RNA in situ); (embryonic stage 9, RNA in situ)
- kni (knirps): (embryonic stage 10, RNA in situ); (embryonic stage 7, RNA in situ); 2 more
- knrl: (embryonic stage 10, RNA in situ); (embryonic stage 9, RNA in situ)
- Kr: (embryonic stage 7, RNA in situ); (embryonic stage 8, RNA in situ)
- Kr-h1: (embryonic stage 10, RNA in situ); (embryonic stage 9, RNA in situ)
- L: (embryonic stage 9, RNA in situ); (embryonic stage 10, RNA in situ)
- Lac: (embryonic stage 10, RNA in situ); (embryonic stage 7, RNA in situ); 2 more
- Lime (Linking immunity and metabolism): (embryonic stage 9, RNA in situ); (embryonic stage 10, RNA in situ)
- lin-28 (lin-28): (embryonic stage 9, RNA in situ); (embryonic stage 10, RNA in situ)
- link: (embryonic stage 10, RNA in situ); (embryonic stage 9, RNA in situ)
- lncRNA:roX1: (embryonic stage 7, RNA in situ); (embryonic stage 8, RNA in situ)
- lok: (embryonic stage 7, RNA in situ); (embryonic stage 8, RNA in situ)
- lolal: (embryonic stage 8, RNA in situ); (embryonic stage 7, RNA in situ)
- lov: (embryonic stage 11, immunohistochemistry) PMID:23620738; (embryonic stage 12, immunohistochemistry) PMID:23620738
- Lrt: (embryonic stage 7, RNA in situ); (embryonic stage 8, RNA in situ)
- Med: (embryonic stage 9, RNA in situ); (embryonic stage 10, RNA in situ)
- MESR3: (embryonic stage 10, RNA in situ); (embryonic stage 9, RNA in situ); 2 more
- mew: (embryonic stage 9, RNA in situ); (embryonic stage 8, RNA in situ); 2 more
- mfas (midline fasciclin): (embryonic stage 7, RNA in situ); (embryonic stage 8, RNA in situ)
- mgl: (embryonic stage 8, RNA in situ); (embryonic stage 7, RNA in situ); 2 more
- Mhcl: (embryonic stage 7, RNA in situ); (embryonic stage 10, RNA in situ); 2 more
- mid: (embryonic stage 8, RNA in situ); (embryonic stage 7, RNA in situ); 2 more
- Mid1: (embryonic stage 9, RNA in situ); (embryonic stage 10, RNA in situ)
- Mipp1: (embryonic stage 7, RNA in situ); (embryonic stage 8, RNA in situ); 2 more
- mir-286: (embryonic stage 6, in situ reporter) PMID:16249329; (embryonic stage 7, RNA in situ) PMID:16249329; 4 more
- mir-3: (embryonic stage 7, in situ reporter) PMID:16249329; (embryonic stage 5, in situ reporter) PMID:16249329; 4 more
- mir-309 (mir-309 stem loop): (embryonic stage 7, RNA in situ) PMID:16249329; (embryonic stage 5, RNA in situ) PMID:16249329; 4 more
- mir-4: (embryonic stage 6, in situ reporter) PMID:16249329; (embryonic stage 5, in situ reporter) PMID:16249329; 4 more
- mir-5: (embryonic stage 5, RNA in situ) PMID:16249329; (embryonic stage 5, in situ reporter) PMID:16249329; 4 more
- mir-6-1: (embryonic stage 6, RNA in situ) PMID:16249329; (embryonic stage 5, RNA in situ) PMID:16249329; 4 more
- mir-6-2 (mir-6-2 stem loop): (embryonic stage 5, RNA in situ) PMID:16249329; (embryonic stage 6, in situ reporter) PMID:16249329; 4 more
- mir-6-3: (embryonic stage 6, in situ reporter) PMID:16249329; (embryonic stage 7, RNA in situ) PMID:16249329; 4 more
- mira: (embryonic stage 9, RNA in situ); (embryonic stage 10, RNA in situ); 2 more
- mirr: (embryonic stage 8, RNA in situ); (embryonic stage 7, RNA in situ); 2 more
- Mkp3: (embryonic stage 7, RNA in situ); (embryonic stage 8, RNA in situ)
- Moe: (embryonic stage 10, RNA in situ); (embryonic stage 9, RNA in situ)
- mor: (embryonic stage 8, RNA in situ); (embryonic stage 7, RNA in situ)
- MsrA: (embryonic stage 7, RNA in situ); (embryonic stage 8, RNA in situ)
- mtd: (embryonic stage 8, RNA in situ); (embryonic stage 7, RNA in situ)
- nAChRalpha2: (embryonic stage 10, RNA in situ); (embryonic stage 9, RNA in situ)
- nclb: (embryonic stage 10, RNA in situ); (embryonic stage 9, RNA in situ)
- Nek2: (embryonic stage 9, RNA in situ); (embryonic stage 10, RNA in situ)
- net: (embryonic stage 7, RNA in situ); (embryonic stage 8, RNA in situ)
- NimC4: (embryonic stage 10, RNA in situ); (embryonic stage 7, RNA in situ); 2 more
- Nrt: (embryonic stage 7, RNA in situ); (embryonic stage 8, RNA in situ)
- nvy: (embryonic stage 9, RNA in situ); (embryonic stage 10, RNA in situ)
- nxf2: (embryonic stage 10, RNA in situ); (embryonic stage 9, RNA in situ)
- Ocho: (embryonic stage 9, RNA in situ); (embryonic stage 10, RNA in situ); 2 more
- odd: (embryonic stage 8, RNA in situ); (embryonic stage 9, RNA in situ); 2 more
- olf413: (embryonic stage 9, RNA in situ); (embryonic stage 10, RNA in situ)
- opa: (embryonic stage 7, RNA in situ); (embryonic stage 8, RNA in situ)
- p130CAS: (embryonic stage 9, RNA in situ); (embryonic stage 8, RNA in situ); 2 more
- pdm2: (embryonic stage 7, RNA in situ); (embryonic stage 8, RNA in situ)
- peb: (embryonic stage 8, RNA in situ); (embryonic stage 7, RNA in situ)
- Pfrx: (embryonic stage 7, RNA in situ); (embryonic stage 8, RNA in situ); 2 more
- Pgant1: (embryonic stage 10, RNA in situ); (embryonic stage 9, RNA in situ)
- Pgant7: (embryonic stage 10, RNA in situ); (embryonic stage 9, RNA in situ)
- phu: (embryonic stage 5, RNA in situ) PMID:27397649; (embryonic stage 7, RNA in situ) PMID:27397649; 3 more
- phyl: (embryonic stage 7, RNA in situ); (embryonic stage 8, RNA in situ); 2 more
- Piezo: (embryonic stage 10, RNA in situ); (embryonic stage 9, RNA in situ)
- Pino: (embryonic stage 8, RNA in situ); (embryonic stage 7, RNA in situ)
- pnr: (embryonic stage 15, in situ reporter) PMID:24429281; (embryonic stage 14, in situ reporter) PMID:24429281; 4 more
- pnt (pointed): (embryonic stage 9, RNA in situ); (embryonic stage 10, RNA in situ)
- Polr1E: (embryonic stage 8, RNA in situ); (embryonic stage 7, RNA in situ)
- porin: (embryonic stage 7, RNA in situ); (embryonic stage 8, RNA in situ)
- Poxn: (embryonic stage 9, RNA in situ); (embryonic stage 10, RNA in situ)
- Ppa: (embryonic stage 7, RNA in situ); (embryonic stage 10, RNA in situ); 2 more
- prage: (embryonic stage 10, RNA in situ); (embryonic stage 8, RNA in situ); 2 more
- prd: (embryonic stage 8, RNA in situ); (embryonic stage 7, RNA in situ)
- Ptr: (embryonic stage 9, RNA in situ); (embryonic stage 10, RNA in situ); 2 more
- pxb: (embryonic stage 10, RNA in situ); (embryonic stage 8, RNA in situ); 2 more
- pyd: (embryonic stage 8, RNA in situ); (embryonic stage 7, RNA in situ); 2 more
- pyd3: (embryonic stage 8, RNA in situ); (embryonic stage 7, RNA in situ); 2 more
- pyr (pyramus): (embryonic stage 10, immunohistochemistry) PMID:32619487; (embryonic stage 10, RNA in situ) PMID:32619487
- Rac2: (embryonic stage 8, RNA in situ); (embryonic stage 7, RNA in situ)
- RanGAP: (embryonic stage 7, RNA in situ); (embryonic stage 10, RNA in situ); 2 more
- rau: (embryonic stage 7, RNA in situ); (embryonic stage 8, RNA in situ)
- retn (retained): (embryonic stage 7, RNA in situ); (embryonic stage 8, RNA in situ)
- rho: (embryonic stage 9, RNA in situ); (embryonic stage 10, RNA in situ)
- rib: (embryonic stage 10, RNA in situ); (embryonic stage 9, RNA in situ)
- RNaseX25: (embryonic stage 8, RNA in situ); (embryonic stage 7, RNA in situ)
- rols (rolling pebbles): (embryonic stage 10, RNA in situ); (embryonic stage 9, RNA in situ)
- rst: (embryonic stage 7, RNA in situ); (embryonic stage 8, RNA in situ)
- rump: (embryonic stage 8, RNA in situ); (embryonic stage 7, RNA in situ); 2 more
- run: (embryonic stage 10, RNA in situ); (embryonic stage 7, RNA in situ); 2 more
- sala: (embryonic stage 9, RNA in situ); (embryonic stage 10, RNA in situ)
- salm: (embryonic stage 8, RNA in situ); (embryonic stage 9, RNA in situ); 2 more
- Sarm: (embryonic stage 7, RNA in situ) PMID:27397649; (embryonic stage 7, RNA in situ); 3 more
- Scr: (embryonic stage 9, RNA in situ); (embryonic stage 8, RNA in situ); 2 more
- scra (scraps): (embryonic stage 7, RNA in situ); (embryonic stage 8, RNA in situ)
- Sema2a: (embryonic stage 10, RNA in situ); (embryonic stage 9, RNA in situ)
- Sema5c: (embryonic stage 9, RNA in situ); (embryonic stage 7, RNA in situ); 2 more
- sens: (embryonic stage 10, RNA in situ); (embryonic stage 9, RNA in situ)
- shg: (embryonic stage 10, RNA in situ); (embryonic stage 7, RNA in situ); 3 more
- shn (schnurri): (embryonic stage 10, RNA in situ); (embryonic stage 7, RNA in situ); 2 more
- Shrm: (embryonic stage 8, RNA in situ); (embryonic stage 10, RNA in situ); 2 more
- Sirup: (embryonic stage 10, RNA in situ); (embryonic stage 9, RNA in situ)
- siz: (embryonic stage 10, RNA in situ); (embryonic stage 9, RNA in situ)
- skd: (embryonic stage 7, RNA in situ); (embryonic stage 9, RNA in situ); 2 more
- slmb: (embryonic stage 10, RNA in situ); (embryonic stage 9, RNA in situ)
- slp1: (embryonic stage 7, RNA in situ); (embryonic stage 9, RNA in situ); 2 more
- slp2 (sloppy paired 2): (embryonic stage 7, RNA in situ); (embryonic stage 8, RNA in situ)
- smal: (embryonic stage 10, RNA in situ); (embryonic stage 8, RNA in situ); 2 more
- smash: (embryonic stage 9, RNA in situ); (embryonic stage 10, RNA in situ)
- Smg5 (Smg5 nonsense mediated mRNA decay factor): (embryonic stage 7, RNA in situ); (embryonic stage 8, RNA in situ)
- smo: (embryonic stage 8, RNA in situ); (embryonic stage 7, RNA in situ)
- so: (embryonic stage 9, RNA in situ); (embryonic stage 10, RNA in situ)
- sob: (embryonic stage 10, RNA in situ); (embryonic stage 9, RNA in situ); 2 more
- Socs36E: (embryonic stage 9, RNA in situ); (embryonic stage 10, RNA in situ)
- Spn42Da: (embryonic stage 9, RNA in situ); (embryonic stage 10, RNA in situ)
- Start1: (embryonic stage 9, RNA in situ); (embryonic stage 10, RNA in situ)
- stau: (embryonic stage 10, RNA in situ); (embryonic stage 9, RNA in situ)
- Sulf1: (embryonic stage 10, RNA in situ); (embryonic stage 9, RNA in situ)
- Svil: (embryonic stage 8, RNA in situ); (embryonic stage 7, RNA in situ)
- Taf13: (embryonic stage 9, RNA in situ); (embryonic stage 10, RNA in situ)
- tap: (embryonic stage 9, RNA in situ); (embryonic stage 10, RNA in situ)
- tara: (embryonic stage 8, RNA in situ); (embryonic stage 7, RNA in situ)
- tex: (embryonic stage 8, RNA in situ); (embryonic stage 7, RNA in situ)
- TfIIFalpha: (embryonic stage 7, RNA in situ); (embryonic stage 8, RNA in situ)
- tipE: (embryonic stage 8, RNA in situ); (embryonic stage 7, RNA in situ)
- tkv: (embryonic stage 10, RNA in situ); (embryonic stage 9, RNA in situ)
- tld: (embryonic stage 9, RNA in situ); (embryonic stage 7, RNA in situ); 2 more
- Tm1: (embryonic stage 13, in situ reporter) PMID:7958428; (embryonic stage 13, RNA in situ) PMID:7958428
- tmod (tropomodulin): (embryonic stage 8, RNA in situ); (embryonic stage 7, RNA in situ)
- tok (tolkin): (embryonic stage 8, RNA in situ); (embryonic stage 7, RNA in situ)
- Toll-6 (Toll-6): (embryonic stage 10, RNA in situ); (embryonic stage 9, RNA in situ)
- TP53INP: (embryonic stage 8, RNA in situ); (embryonic stage 7, RNA in situ); 2 more
- Traf4: (embryonic stage 10, RNA in situ); (embryonic stage 8, RNA in situ); 2 more
- trbl: (embryonic stage 7, RNA in situ); (embryonic stage 9, RNA in situ); 2 more
- Treh: (embryonic stage 10, RNA in situ); (embryonic stage 9, RNA in situ)
- Trl: (embryonic stage 10, RNA in situ); (embryonic stage 9, RNA in situ)
- trn: (embryonic stage 7, RNA in situ); (embryonic stage 8, RNA in situ)
- tsh: (embryonic stage 9, RNA in situ); (embryonic stage 8, RNA in situ); 2 more
- Tsp: (embryonic stage 10, RNA in situ); (embryonic stage 9, RNA in situ)
- tup: (embryonic stage 6, RNA in situ) PMID:15341741; (embryonic stage 8, RNA in situ); 5 more
- tutl: (embryonic stage 8, RNA in situ); (embryonic stage 7, RNA in situ)
- Uba1: (embryonic stage 8, RNA in situ); (embryonic stage 7, RNA in situ)
- Ubx: (embryonic stage 9, RNA in situ); (embryonic stage 7, RNA in situ); 2 more
- ush: (embryonic stage 9, RNA in situ); (embryonic stage 9, RNA in situ) PMID:11597829; 17 more
- veil: (embryonic stage 7, RNA in situ); (embryonic stage 8, RNA in situ)
- vls (valois): (embryonic stage 7, RNA in situ); (embryonic stage 9, RNA in situ); 2 more
- vsg: (embryonic stage 10, RNA in situ); (embryonic stage 9, RNA in situ)
- vvl: (embryonic stage 11, RNA in situ) PMID:20171201; (embryonic stage 9, RNA in situ); 1 more
- wake: (embryonic stage 7, RNA in situ); (embryonic stage 8, RNA in situ)
- Wdr62: (embryonic stage 10, RNA in situ); (embryonic stage 9, RNA in situ)
- wech: (embryonic stage 8, RNA in situ); (embryonic stage 7, RNA in situ)
- wg: (embryonic stage 10, RNA in situ); (embryonic stage 8, RNA in situ); 2 more
- Wnt4: (embryonic stage 11, RNA in situ) PMID:22371299; (embryonic stage 12, RNA in situ) PMID:22371299; 1 more
- yellow-e3: (embryonic stage 7, RNA in situ); (embryonic stage 8, RNA in situ); 2 more
- yin: (embryonic stage 7, RNA in situ); (embryonic stage 8, RNA in situ)
- Z600 (Z600): (embryonic stage 7, RNA in situ); (embryonic stage 8, RNA in situ)
- zen: (embryonic stage 11, immunohistochemistry) PMID:2891036; (early extended germ band stage, immunohistochemistry) PMID:2891036; 19 more
- zen2: (extended germ band stage, RNA in situ) PMID:2892759
- zld: (embryonic stage 10, RNA in situ); (embryonic stage 9, RNA in situ)
- Zmynd8: (embryonic stage 8, RNA in situ); (embryonic stage 7, RNA in situ)

Further genes annotated to more specific terms (33):
- Aplip1 (APPL-interacting protein 1)
- asrij (asrij)
- C1GalTA (Core 1 Galactosyltransferase A)
- CG12011 (uncharacterized protein)
- CG12768 (uncharacterized protein)
- CG14427 (uncharacterized protein)
- CG43693 (uncharacterized protein)
- CG8745 (uncharacterized protein)
- dap (dacapo)
- ERp60 (Endoplasmic reticulum p60)
- Fum1 (Fumarase 1)
- geko (geko)
- Glut4EF (Glucose transporter 4 enhancer factor)
- Gs1 (Glutamine synthetase 1)
- GstD8 (Glutathione S transferase D8)
- hid (head involution defective)
- Jupiter (jupiter)
- LanA (Laminin A)
- Pcyt1 (Phosphocholine cytidylyltransferase 1)
- Pepck1 (Phosphoenolpyruvate carboxykinase 1)
- Pgant9 (Polypeptide N-Acetylgalactosaminyltransferase 9)
- ps (pasilla)
- pst (pastrel)
- rpr (reaper)
- sau (sauron)
- Sec24CD (Secretory 24CD)
- slim (scruin like at the midline)
- spo (spook)
- srp (serpent)
- TRAM (TRAM)
- Ttd14 (TRPL translocation defect 14)
- Xbp1 (X box binding protein-1)
- ZnT63C (Zinc transporter 63C)

Identifier: FBbt:00000112
Parent terms: is a multicellular structure; part of trunk ectoderm
Child terms with annotated genes: amnioserosa primordium (68)
